# L-leucine binding

Organism: Xenopus tropicalis
Source: Gene Ontology annotations
Aspect: molecular function
Evidence codes: IBA biological aspect of ancestor

Binding to L-leucine, 2-amino-4-methylpentanoic acid.

Genes annotated directly (3):
- sesn1 (sestrin 1): enables, IBA
- sesn2 (sestrin 2): enables, IBA
- sesn3 (sestrin 3): enables, IBA

Identifier: GO:0070728
Parent terms: is a amino acid binding; is a carboxylic acid binding; is a cation binding
